# phosphatidylinositol-4-phosphate binding

Organism: Drosophila melanogaster
Source: Gene Ontology annotations
Aspect: molecular function
Evidence codes: IBA biological aspect of ancestor; IDA direct assay; IEA electronic annotation; ISS sequence or structural similarity

Binding to phosphatidylinositol-4-phosphate, a derivative of phosphatidylinositol in which the inositol ring is phosphorylated at the 4' position.

Genes annotated directly (8):
- Arfip (Arfaptin): enables, ISS; IEA
- cert (ceramide transfer protein): enables, ISS PMID:17592126
- CG15822 (uncharacterized protein): enables, IBA
- Gprk2 (G protein-coupled receptor kinase 2): enables, IDA PMID:26863604
- Osbp (Oxysterol binding protein): enables, ISS
- ptc (patched): enables, IDA PMID:26863604
- sau (sauron): enables, IDA PMID:19837035; IDA PMID:24786584; IEA; IBA
- smo (smoothened): enables, IDA PMID:26863604

Identifier: GO:0070273
Parent terms: is a anion binding; is a phosphatidylinositol phosphate binding
